hercynylselenocysteine absent from cell
Schizosaccharomyces pombe, PomBase single-locus phenotype annotations

A cell phenotype in which the amount of hercynylselenocysteine measured in a cell is too low to detect.

Identifier: FYPO:0003514
Parent terms: is a substance absent from cell

Genes whose perturbation gives this phenotype (1):
- egt1 (ergothioneine biosynthesis protein Egt1): egt1delta (deletion, Substance quantification) PMID:24828577
